# ZNF695 (zinc finger protein 695)

Organism: Homo sapiens
Source: ChEA3 tissue library, pancreas
Content: genes co-expressed with the factor in samples of this tissue

Co-expressed genes (300):
DPF1, CDCA5, FEN1, RACGAP1, ACP7, CENPO, SMIM45, KIFC1, SPAG5, NF2, TRIM59, TIMM50, TPX2, CDC25A, PLK1, PRC1, ALYREF, VAX1, BIRC5, CTPS1, MRGBP, DDIAS, POLA2, DRAP1, GINS1,
DLX3, CCNF, MCM2, IL31RA, DPF2, ESPL1, MCM8, SH2D5, NCAPH, HJURP, RUMY2, NEU3, MGAT5B, MYBL2, WDR62, ARHGAP11A, RAD54L, RTKN2, UBE2S, E2F7, OOEP, CDCA8, CHEK1, MRPS12, CEP55,
CDC20, HASPIN, CYB5R2, NCAPG2, ITPRIPL1, KIF2C, WDR76, GARIN2, CIP2A, FANCG, GEN1, H2AX, KIF23, SENP3, E2F1, ORC1, CENPA, CEP85, SPC24, MICB, SLC35F2, RUMY1, TEDC2, NCAPD3, CIT,
ZWINT, GTSE1, PSRC1, BUB1B, CDCA4, RAD51, MELK, SATB2, FANCI, HMX2, KIF24, CGAS, PRIM2, PAF1, ZNF780A, NRIP3, PGAM5, CDK1, CCNE1, TK1, LA16C-60H5.7, RPL39L, HSF2BP, FBXO27, MCM3,
AURKA, E2F8, DNMT3B, GRHPR, RUMY4, KIF4A, TIMELESS, ZNF546, NLE1, TRIM6, SKIDA1, ARHGAP19, FIGNL1, MCM4, TICRR, SKA1, DSCC1, HOXC13, RRM2, NETO2, BUB1, POC1A, HOXC11, TACC3, CKAP2L,
ANLN, UNG, RP11-125H8.1, FBL, HOXB7, KCTD5, FRMD5, FBXO17, TYMS, POLR1E, TUBA1B, MCM10, FANCD2, CENPH, ZNF530, BLM, CFL1, ADORA2B, UBE2M, E2F2, GABBR2, AC090505.5, RNASEH2A, AC007040.11, TTC9B,
DPP3, STIP1, CACNA1G, KCNJ5-AS1, DSN1, TCAM1P, HHIPL2, SLC25A15, RP11-501C14.7, KIF17, MED29, MCOLN2, CIMAP1D, CENPI, CCDC163, AKT2, TFAP2C, TCF19, KIF11, HNRNPF, FOXM1, KNL1, TMPO, HOXC10, RGS9BP,
UBE2T, KIF22, CARD18, HAUS8, TUBA1C, DEPDC1, CCNYL2, MTA2, NFKBIB, ASCC1, HMX3, FAM111B, RGS20, TGM4, KIF20A, CLTA, SSX4, SSX4B, DDX43, CDCA7L, PAXIP1, PSMC4, TTF2, CHORDC1, PA2G4,
TMEM41B, MERTK, HTR7, DAW1, EARS2, ZIC2, INCENP, CABYR, EME1, TROAP, DTL, SAC3D1, TTPA, EIF3B, TRIP13, POLQ, MYBL1, MSL3B, NABP2, TOP3A, MRPL12, EXO1, DLX2, BARX1, ATP8B3,
TESMIN, SARS2, CENPM, DTYMK, CCNA2, OTX1, ZIC5, CAMK2A, PPP1CA, CEND1, PGAM1, TP53, PTPN14, EIF3K, MTHFD1, CCNJL, CEP43, CARS1, RPS16, B4GALNT1, PITX3, SGO1, PRAME, STIL, HELLS,
CDK2, ELMOD1, GGH, BRME1, DLL3, CDT1, DNAJC9, SPDL1, CBX3, TUBB, VSTM1, ADISSP, SUV39H1, SHCBP1, U2AF2, PLK4, BEND3, MMS22L, FOSL1, PFN1, TNNT1, G2E3, EIF5A, PPP2R5D, SRM,
NSD2, RPUSD4, RP11-622C24.1, TBX1, ZWILCH, HSP90AA6P, OTUB2, ISOC2, ATF5, LRRC46, FIRRM, NRG2, MIR1915HG, PHF19, ACOT7, SNX18P7, LIMD1, RPL12P14, NSDHL, GFY, LMNB2, FAAP24, ZNF215, EXOSC2, CDC7
